# Primary prcs, Muller glia

Organism: Gallus gallus
Source: singleCellBase
Tissue: Muller glia

Markers, PMID 33004674 (1):
- CCND2 (cyclin D2)

Papers: Gene regulatory networks controlling vertebrate retinal regeneration
